XPA (XPA, DNA damage recognition and repair factor)
Homo sapiens, ChEA3, ARCHS4 co-expression library

Content: the 300 genes whose expression follows the factor's most closely across public RNA-seq samples

Co-expressed genes (300):
ASB17, FATE1, TP53TG3C, SOX30, ANKRD20A10P, POMP, PSME3IP1, RPL23AP85, IGHD1-1, IGHD1-14, IGHD1-20, IGHD1-26, IGHD1-7, IGHD1OR15-1A, IGHD1OR15-1B, IGHD2-21, IGHD4-11, IGHD4-17, IGHD4-23, IGHD4-4, IGHD4OR15-4A, IGHD4OR15-4B, IGHD5-12, IGHD5-18, IGHD5-24,
IGHD5-5, IGHD5OR15-5A, IGHD5OR15-5B, IGHD6-13, IGHD6-19, IGHD6-25, IGHD6-6, IGHD7-27, IGHVIII-22-2, TRBD1, TRDD1, TRDD2, TRDD3, NMTRS-TGA3-1, TRIM60P10Y, ELOCP4, IGHD3OR15-3A, IGHD3OR15-3B, ELOCP13, TSPY21P, KRTAP5-14P, YWHAEP2, TSPY16P, IGHD2OR15-2A, IGHD2OR15-2B,
MTND3P3, ATXN7L3, ELOCP9, CDY8P, MTND3P20, UPF1, RPL17P25, PRRC2A, GANAB, U2AF2, NACC1, ZFC3H1, IGKV2D-36, TAOK2, RPL7AP10, MINK1, NFE2L1, BLTP2, INPPL1, ELOCP10, ELOCP34, CRIPTOP1, BRK1P2, BAG6, SRP14,
USP9YP24, IGHVII-67-1, PRKCSH, HNRNPL, GCN1, ARF3, EIF4G1, APH1A, PBX2, GNB1, ZC3H7B, RCC2, ARHGEF11, SMG5, CDC42BPB, NOP9, GLYR1, LASP1, HINT1, HDGF, UQCRQ, ISY1-RAB43, ZDHHC5, MOGS, UBE2V1P7,
SREBF2, HDLBP, INTS1, NUCB1, RPL6P30, LARP1, DLST, PTGES3L, ELOCP17, PLCB3, EEF2, NEURL4, GTF2F2P1, SH3BP5L, MYH9, NSA2, ERF, ABL1, ATP5MK, RBMY2UP, PFDN2, AKT1, PCNX3, LRRC59, KDM5C,
HYOU1, PTPA, SKI, MGAT4B, PPP1R9B, FBXL19, HNRNPUL1, WDR1, ACIN1, SND1, STRN4, SUPT6H, TLN1, TFE3, MLEC, PSMD10, SLC39A7, SP1, SBF1, SZRD1, LAMP1, NDST1, DNM2, MFN2, PRPF8,
CNPY2, LMNB2, FLII, SCAF1, NAA38, NDUFC2, CLUH, SEPTIN9, GPR107, SEC16A, SCRIB, DAZAP1, FBRS, HNRNPUL2-BSCL2, FAM168B, IPO7, UQCR11, CIC, HIRA, PRPF19, PPP6R1, MPRIP, SELENON, ZCRB1, ANKRD52,
LAMTOR5, UBTF, FLNA, ERGIC1, NDUFB6, COX20, ARHGEF2, CCDC192, TKT, CNOT12, PKM, UBA1, KIF1C, ATP1A1, TMEM63B, INF2, CTNNA1, ABHD17AP7, CENPB, PNPLA6, TRAPPC5, TRIM28, CLTC, NOL7, SCAND1,
PLXNB2, MCMDC2, SBNO2, COX5A, SLC4A2, RAB35, SMDT1, PRR12, SEC61A1, MRPS18C, CAPNS1, GTF3C1, RPL36AL, MARK2, GADD45GIP1, BTBD2, PGAP6, UBE2Z, ZNF512B, ELOCP11, ELOCP16, NELFB, ACTN4, TNPO2, NIBAN2,
TBC1D9B, FRG1HP, COMMD6, ARFGAP1, MRPL57, MIX23, RBX1, TRAF7, USP5, ZBTB7B, LZTS2, GNB2, TMEM134, HYPK, FAM120A, PLEKHM2, TCF20, UBR4, ATP5IF1, RPL13AP3, NOMO2, LSM7, IGF2R, INCENP, WDTC1,
GRINA, SNX21, GTF3C6, CNOT1, SRRM2, PPP1R12C, TP53TG3B, BCL9L, DDB1, OR6T1, GATAD2A, SNRNP70, TRIM25, CARM1, APP, B4GALT5, UQCR10, AP2B1, GTF2A2, VARS1, CHPF2, PTPN23, HUWE1, MYO1C, CMTR1,
CBX3P9, SEC24C, FTH1P23, FTH1P10, RANGAP1, ATN1, REXO1, YKT6, P4HB, EIF3B, CWC15, WDR82, PIEZO1, RAD23B, RPL7AP31, SMARCD2, SLC6A6, CACNG8, HCFC1, UBQLN4, CCAR2, PET100, UBE3C, ABCD1P5, PLCG1
